Organism: Homo sapiens
Source: Gene Ontology annotations
Aspect: biological process
Evidence codes: IBA biological aspect of ancestor; IDA direct assay

Genes annotated directly (2):
- PKD1 (polycystin 1, transient receptor potential channel interacting): involved in, IDA PMID:37681898
- EPCIP (exosomal polycystin 1 interacting protein): involved in, IDA PMID:37681898; IBA

GO term: mitocytosis
A migrasome-mediated selective removal of damaged mitochondria process that maintains mitochondrion homeostasis in migrating cells.
Identifier: GO:0160040
Parent terms: is a mitochondrion distribution; is a establishment of mitochondrion localization; is a migracytosis
